Organism: Homo sapiens
Source: TFLink, small-scale evidence

Targets (8):
- E2F1 (E2F transcription factor 1): inferred by curator [TRRUST]; PMID 9400991, 29087512
- BCL2 (BCL2 apoptosis regulator): inferred by curator [TRRUST]; PMID 29087512, 22387547
- XPA (XPA, DNA damage recognition and repair factor): inferred by curator [TRRUST]; PMID 24953096, 29087512
- CDKN1A (cyclin dependent kinase inhibitor 1A): inferred by curator [TRRUST]; PMID 29087512, 22387547
- BAX (BCL2 associated X, apoptosis regulator): inferred by curator [TRRUST]; PMID 29087512, 22387547
- LAMTOR5 (late endosomal/lysosomal adaptor, MAPK and MTOR activator 5): inferred by curator [TRRUST]; PMID 29087512, 22387547
- TP53 (tumor protein p53): inferred by curator [TRRUST]; PMID 29087512, 22387547
- CPD (carboxypeptidase D): inferred by curator [TRRUST]; PMID 12713809, 29087512

Transcription factor: ERCC2 (ERCC excision repair 2, TFIIH core complex helicase subunit)
